cellular response to catecholamine stimulus
Canis lupus familiaris, Gene Ontology annotations

Any process that results in a change in state or activity of a cell (in terms of movement, secretion, enzyme production, gene expression, etc.) as a result of a catecholamine stimulus. A catecholamine is any of a group of biogenic amines that includes 4-(2-aminoethyl)pyrocatechol [4-(2-aminoethyl)benzene-1,2-diol] and derivatives formed by substitution.

Identifier: GO:0071870
Parent terms: is a cellular response to monoamine stimulus; is a response to catecholamine; is a cellular response to oxygen-containing compound
Child terms with annotated genes: cellular response to dopamine (28)
Aspect: biological process
Evidence codes: IEA electronic annotation

Genes annotated directly: involved in, IEA (4):
ADCY6, DRD1, DRD5, NR4A3

Further genes annotated to more specific terms (25):
- GNAO1 (G protein subunit alpha o1)
- HTR3E
- LRRK2 (leucine rich repeat kinase 2)
- TGM2 (transglutaminase 2)
- DRD2 (dopamine receptor D2)
- HTR1A (5-hydroxytryptamine receptor 1A)
- DRD3 (dopamine receptor D3)
- HTR2C (5-hydroxytryptamine receptor 2C)
- HTR3C (5-hydroxytryptamine receptor 3C)
- HTR3B (5-hydroxytryptamine receptor 3B)
- HTR2B (5-hydroxytryptamine receptor 2B)
- GNAL (G protein subunit alpha L)
- HTR7 (5-hydroxytryptamine receptor 7)
- LOC488101 (5-hydroxytryptamine receptor 3C-like)
- GNAI1 (G protein subunit alpha i1)
- LOC478649 (5-hydroxytryptamine receptor 3C-like)
- HTR2A (5-hydroxytryptamine receptor 2A)
- SLC1A1 (solute carrier family 1 member 1)
- HTR3A (5-hydroxytryptamine receptor 3A)
- GNAS (GNAS complex locus)
- GNA15 (G protein subunit alpha 15)
- GNA11 (G protein subunit alpha 11)
- GNAI3 (G protein subunit alpha i3)
- GNA14 (G protein subunit alpha 14)
- DRD4 (dopamine receptor D4)
